Organism: Homo sapiens
Source: Human Phenotype Ontology gene annotations

Genes with this phenotype in their diseases (2):
- PEX7 (peroxisomal biogenesis factor 7): adult Refsum disease (OMIM:266500, 20/20)
- PHYH (phytanoyl-CoA 2-hydroxylase): adult Refsum disease (OMIM:266500, 20/20)

Phenotype: Reduced phytanic acid oxidase activity in cultured fibroblasts
Activity of the enzyme phytanoyl-CoA hydroxylase (PhyH; EC 1.14.11.18) below the lower limit of normal in cultured fibroblasts. PhyH plays a role in the catabolism of phytanic acid, a branched-chain fatty acid that is a normal constituent of the human diet.
Identifier: HP:4000163
Synonyms: Decreased phytanoyl-CoA hydroxylase activity; PhyH activity low in fibroblasts
Parent terms: is a Abnormal enzyme activity in cultured fibroblasts
